# protein C inhibitor-TMPRSS11E complex

Organism: Canis lupus familiaris
Source: Gene Ontology annotations
Aspect: cellular component
Evidence codes: IEA electronic annotation

A heterodimeric protein complex that contains protein C inhibitor (SERPINA5) and transmembrane protease serine 11E (TMPRSS11E); formation of the complex inhibits the serine protease activity of transmembrane protease serine 11E.

Genes annotated directly (1):
- SERPINA5 (serpin family A member 5): part of, IEA

Identifier: GO:0036025
Synonyms: PCI-TMPRSS11E complex; plasma serine protease inhibitor-TMPRSS11E complex; protein C inhibitor-transmembrane protease serine 11E complex; serpin A5-TMPRSS11E complex; SERPINA5-TMPRSS11E complex
Parent terms: is a serine protease inhibitor complex
